coloboma of eyelid
Homo sapiens, GenCC gene-disease validity submissions

Identifier: MONDO:0020357

Genes (4):
- ABCB6 (ATP binding cassette subfamily B member 6 (LAN blood group)): supportive (autosomal dominant, Orphanet) PMID:22226084
- FZD5 (frizzled class receptor 5): supportive (autosomal dominant, Orphanet) PMID:26908622
- PAX6 (paired box 6): supportive (autosomal dominant, Orphanet) PMID:12721955 PMID:16604056
- SALL2 (spalt like transcription factor 2): supportive (autosomal dominant, Orphanet) PMID:24412933
